Yersinia pestis Angola: curated Gene Ontology annotations
Source: UniProt-GOA
Evidence codes: ISS sequence or structural similarity

magnesium ion binding (molecular function, GO:0000287)
- cof (HMP-PP phosphatase): enables, ISS

phosphatase activity (molecular function, GO:0016791)
- cof: enables, ISS

protein homodimerization activity (molecular function, GO:0042803)
- hemF (Oxygen-dependent coproporphyrinogen-III oxidase): enables, ISS

ribonucleoside triphosphate phosphatase activity (molecular function, GO:0017111)
- YpAngola_A0816 (Inosine/xanthosine triphosphatase): enables, ISS

transaldolase activity (molecular function, GO:0004801)
- tal (Transaldolase): enables, ISS

plasma membrane (cellular component, GO:0005886)
- lsrA (Autoinducer 2 import ATP-binding protein LsrA): located in, ISS
